collagen type IV trimer
Danio rerio, Gene Ontology annotations

A collagen heterotrimer containing type IV alpha chains; [alpha1(IV)]2alpha2(IV) trimers are commonly observed, although more type IV alpha chains exist and may be present in type IV trimers; type IV collagen triple helices associate to form 3 dimensional nets within basement membranes.

Identifier: GO:0005587
Parent terms: is a network-forming collagen trimer; part of chicken-wire-like collagen network
Aspect: cellular component
Evidence codes: IBA biological aspect of ancestor

Genes annotated directly (3):
- col10a1a (collagen, type X, alpha 1a): part of, IBA
- col4a1 (collagen, type IV, alpha 1): part of, IBA
- col4a2 (collagen, type IV, alpha 2): part of, IBA
